# forelimb bud mesenchyme

Organism: Mus musculus
Source: Alliance of Genome Resources curated wild-type expression
Aspect: anatomical structure

Genes expressed here (296):
- Gdf11 (growth differentiation factor 11): (TS17, RNA in situ) PMID:10072786; (TS17, RNA in situ) PMID:10075854; 2 more
- Wwtr1: (TS17, RNA in situ) PMID:16300735
- Zfp503: (TS17, RNA in situ) PMID:18351672; (TS19, RNA in situ) PMID:16169709; 1 more
- Cxcl14: (TS19, RNA in situ) PMID:21038449; (TS17, RNA in situ) PMID:21038449
- Prrx2: (TS15, RNA in situ) PMID:11520673; (TS17, immunohistochemistry) PMID:11748565; 2 more
- Hey1: (TS19, RNA in situ) PMID:16169709; (TS17, RNA in situ) PMID:10403790
- Wnt11: (TS17, RNA in situ) PMID:19185060; (TS19, RNA in situ) PMID:19185060; 2 more
- Pitrm1: (TS19, RNA in situ) PMID:19877269; (TS17, RNA in situ) PMID:19877269
- Daam1: (TS15, RNA in situ) PMID:15533824
- Meox2: (TS17, RNA in situ) PMID:22987640
- 9530018H14Rik: (TS19, RNA in situ) PMID:26633036; (TS17, RNA in situ) PMID:26633036
- Cdh3: (TS19, RNA in situ) PMID:33297480; (TS17, RNA in situ) PMID:33297480
- Ntf3: (TS17, knock-in reporter) PMID:8982156; (TS19, knock-in reporter) PMID:8982156
- Fstl1: (TS15, RNA in situ) PMID:17129766
- Foxc1: (TS17, RNA in situ) PMID:33667029; (TS17, knock-in reporter) PMID:9635428; 1 more
- Snd1: (TS19, RNA in situ) PMID:26633036
- Tbx4: (TS17, RNA in situ) PMID:8798150; (TS19, RNA in situ) PMID:8798150; 1 more
- Elk3: (TS17, RNA in situ) PMID:11287193; (TS15, RNA in situ) PMID:11287193
- Pbx3: (TS19, RNA in situ) PMID:16434237
- Hoxc6: (TS17, RNA in situ) PMID:11254354
- Creb5: (TS19, RNA in situ) PMID:33297480
- Pkdcc: (TS18, RNA in situ) PMID:23792766; (TS17, RNA in situ) PMID:23792766; 2 more
- Met: (TS16, RNA in situ) PMID:8681797; (TS17, RNA in situ) PMID:22987640; 5 more
- Sf3b4: (TS17, RNA in situ) PMID:31900962; (TS15, RNA in situ) PMID:31900962
- Dkk2: (TS19, RNA in situ) PMID:19185060
- Fmn1: (TS17, RNase protection) PMID:9119367; (TS17, RNA in situ) PMID:9834182; 1 more
- Rbm24: (TS19, RNA in situ) PMID:25217815; (TS19, immunohistochemistry) PMID:25217815
- Ofd1: (TS19, RNA in situ) PMID:20920500
- Crabp1: (TS15, RNA in situ) PMID:1333403; (TS17, RNA in situ) PMID:8090764; 2 more
- Igf1r: (TS15, RNA in situ) PMID:9685224; (TS19, RNA in situ) PMID:9685224; 1 more
- Ebf2: (TS17, RNA in situ) PMID:25710467; (TS18, RNA in situ) PMID:15261831; 1 more
- Cdk6: (TS19, RNA in situ) PMID:16169709
- Igf2: (TS17, RNA in situ) PMID:9685224; (TS19, RNA in situ) PMID:9685224; 1 more
- Lmx1a: (TS17, RNA in situ) PMID:18039967
- Mkx: (TS18, RNA in situ) PMID:16824806
- Igf1: (TS15, RNA in situ) PMID:9685224; (TS19, RNA in situ) PMID:9685224; 1 more
- Pax7: (TS18, immunohistochemistry) PMID:26207754; (TS19, immunohistochemistry) PMID:26207754; 1 more
- Col3a1: (TS17, RNA in situ) PMID:8785585
- Itga4: (TS18, RNA in situ) PMID:14516674; (TS19, immunohistochemistry) PMID:15739233
- Boc: (TS19, knock-in reporter) PMID:36265686
- Fgf9: (TS19, RNA in situ) PMID:28169396; (TS17, RNA in situ) PMID:10474167
- Six2: (TS19, immunohistochemistry) PMID:9551859; (TS17, immunohistochemistry) PMID:9551859; 1 more
- Zic5: (TS17, RNA in situ) PMID:11044622
- Itga1: (TS16, RNA in situ) PMID:14516674; (TS18, RNA in situ) PMID:14516674
- Pbx1: (TS17, immunohistochemistry) PMID:19247936; (TS19, immunohistochemistry) PMID:19247936; 1 more
- Wnt7a: (TS19, RNA in situ) PMID:18364260
- Pclaf: (TS17, RNA in situ) PMID:16815099
- Ebf1: (TS18, RNA in situ) PMID:15261831
- Frzb: (TS19, RNA in situ) PMID:9671940; (TS19, RNA in situ) PMID:19185060; 3 more
- Vgll2 (vestigial like family member 2): (TS19, RNA in situ) PMID:12376544
- Hoxd9: (TS17, RNA in situ) PMID:2569970; (TS17, RNA in situ) PMID:2574828; 4 more
- Sox9: (TS17, immunohistochemistry) PMID:31076486; (TS17, immunohistochemistry) PMID:31278164; 15 more
- Ets2: (TS19, RNA in situ) PMID:12128217; (TS16, RNA in situ) PMID:12128217; 1 more
- Igdcc4: (TS17, RNA in situ) PMID:10708514
- Col2a1: (TS14, immunohistochemistry) PMID:1879364; (TS17, RNA in situ) PMID:11254354; 9 more
- Dync1i2: (TS17, RNA in situ) PMID:10049579
- Scx: (TS16, RNA in situ) PMID:11585810; (TS17, RNA in situ) PMID:23499659; 1 more
- Unc5b: (TS19, RNA in situ) PMID:12351186; (TS15, RNA in situ) PMID:12351186; 1 more
- Gli2: (TS17, RNA in situ) PMID:9006072
- Vegfa: (TS17, RNA in situ) PMID:10704390
- Rspo3: (TS17, RNA in situ) PMID:17035101
- Mapk3: (TS17, immunohistochemistry) PMID:12925581; (TS17, immunohistochemistry) PMID:12736212; 1 more
- Prrx1: (TS15, immunohistochemistry) PMID:31278164; (TS19, RNA in situ) PMID:18198333; 10 more
- Hibadh: (TS19, RNA in situ) PMID:15509224
- Plxdc2: (TS19, knock-in reporter) PMID:17280871
- Hand1: (TS15, knock-in reporter) PMID:20882677; (TS17, knock-in reporter) PMID:20882677
- Spry1: (TS17, RNA in situ) PMID:10498682
- Rbp1: (TS14, immunohistochemistry) PMID:8392461
- Irx6: (TS19, RNA in situ) PMID:11335133; (TS17, RNA in situ) PMID:11335133
- Hs6st3 (heparan sulfate 6-O-sulfotransferase 3): (TS15, RNA in situ) PMID:15499561; (TS16, RNA in situ) PMID:15499561
- Fn1: (TS19, immunohistochemistry) PMID:15739233
- Spred2: (TS17, knock-in reporter) PMID:20882678; (TS15, knock-in reporter) PMID:20882678; 1 more
- Trim71: (TS19, RNA in situ) PMID:16477647
- Ptch1: (TS18, knock-in reporter) PMID:25448692; (TS17, RNA in situ) PMID:9425131; 11 more
- Cpa2: (TS19, RNA in situ) PMID:33297480; (TS17, RNA in situ) PMID:33297480; 1 more
- Tbx5: (TS14, RNA in situ) PMID:8798150; (TS19, RNA in situ) PMID:8798150; 3 more
- Spry2: (TS19, RNA in situ) PMID:28169396
- Dcx: (TS15, knock-in reporter) PMID:21162077
- Msx2: (TS19, knock-in reporter) PMID:23382810; (TS15, RNA in situ) PMID:9111364; 7 more
- Itga5: (TS16, RNA in situ) PMID:14516674; (TS18, RNA in situ) PMID:14516674; 2 more
- Shh (sonic hedgehog signaling molecule): (TS15, RNA in situ) PMID:9152005; (TS16, RNA in situ) PMID:22573616; 43 more
- Cenpf: (TS15, immunohistochemistry) PMID:10373470
- Glis1: (TS16, RNA in situ) PMID:12385751; (TS15, RNA in situ) PMID:12042312; 2 more
- Robo1: (TS19, RNA in situ) PMID:10433822
- Zfp462: (TS19, RNA in situ) PMID:17207666; (TS17, RNA in situ) PMID:17207666
- Wnt2: (TS19, RNA in situ) PMID:18364260
- Pitx2: (TS15, RNA in situ) PMID:9026314; (TS17, RNA in situ) PMID:9539779; 1 more
- Hs6st1: (TS18, RNA in situ) PMID:15499561; (TS16, RNA in situ) PMID:15499561
- Hgf: (TS18, RNA in situ) PMID:8681797; (TS15, RNA in situ) PMID:10079225; 5 more
- Jag1: (TS17, RNA in situ) PMID:31076486; (TS17, RNA in situ) PMID:16169709; 2 more
- Efnb1: (TS15, RNA in situ) PMID:7649373
- Sostdc1: (TS19, knock-in reporter) PMID:23994639
- Fgfr2: (TS19, RNA in situ) PMID:28169396; (TS17, RNA in situ) PMID:10518547
- Zeb1: (TS15, knock-in reporter) PMID:10969736; (TS17, knock-in reporter) PMID:10969736; 1 more
- Tfap2c: (TS19, RNA in situ) PMID:8792610; (TS15, RNA in situ) PMID:8808408; 1 more
- Lmx1b: (TS15, RNA in situ) PMID:9463360; (TS15, RNA in situ) PMID:16207730; 12 more
- Evx1: (TS19, RNA in situ) PMID:15509224; (TS17, RNA in situ) PMID:7506139; 2 more
- Wif1: (TS17, RNA in situ) PMID:19185060; (TS15, RNA in situ) PMID:19185060
- Zbtb7a: (TS16, RNA in situ) PMID:9927193
- Lrrtm4: (TS16, RNA in situ) PMID:16860615
- Mylpf: (TS19, RNA in situ) PMID:8076526
- Irx5: (TS19, RNA in situ) PMID:11520674
- Kirrel3: (TS19, RNA in situ) PMID:22205279
- Tcerg1: (TS17, RNA in situ) PMID:11003711
- Sall4: (TS17, RNA in situ) PMID:12826753
- Snai2: (TS17, RNA in situ) PMID:9671584
- Zbtb18 (zinc finger and BTB domain containing 18): (TS19, RNA in situ) PMID:20059953
- Cdh11: (TS15, RNA in situ) PMID:7750650; (TS16, RNA in situ) PMID:7750650; 1 more
- Ephb3: (TS14, RNA in situ) PMID:7893599
- Meis2: (TS14, RNA in situ) PMID:9337137; (TS17, RNA in situ) PMID:9337137; 3 more
- Sfrp2: (TS19, RNA in situ) PMID:18729207; (TS17, RNA in situ) PMID:18729207; 1 more
- Wnt5a: (TS18, RNA in situ) PMID:9006074; (TS15, RNA in situ) PMID:19185060; 6 more
- Casp3: (TS19, immunohistochemistry) PMID:20962035; (TS18, immunohistochemistry) PMID:19422820; 2 more
- Gad1: (TS19, RNA in situ) PMID:11178105
- Tfap2a: (TS17, RNA in situ) PMID:17984226
- Igfbp2: (TS15, RNA in situ) PMID:9685224
- Gdf5: (TS19, RNA in situ) PMID:28169396; (TS19, RNA in situ) PMID:15800003
- En1: (TS17, immunohistochemistry) PMID:25710467; (TS17, knock-in reporter) PMID:25710467; 1 more
- Hoxa10: (TS17, RNA in situ) PMID:17481601
- Sp5: (TS17, RNA in situ) PMID:11231070
- Adh7 (alcohol dehydrogenase 7 (class IV), mu or sigma polypeptide): (TS15, RNA in situ) PMID:8621625
- Sdc2: (TS17, immunohistochemistry) PMID:10433923
- Wnt4: (TS19, RNA in situ) PMID:18364260
- Snai1: (TS15, RNA in situ) PMID:1295727; (TS15, RNA in situ) PMID:9671584
- Smad1: (TS19, immunohistochemistry) PMID:20962035
- Gadd45b: (TS17, RNA in situ) PMID:21843656
- Fgfr1: (TS15, RNA in situ) PMID:12175489; (TS15, RNA in situ) PMID:1321062
- Gdnf (glial cell line derived neurotrophic factor): (TS19, RNA in situ) PMID:8854889
- Ptch2: (TS18, knock-in reporter) PMID:25448692
- Chrdl1: (TS19, RNA in situ) PMID:11401399
- Fzd3: (TS19, RNA in situ) PMID:18364260
- Tbx3: (TS17, RNA in situ) PMID:23633963; (TS17, RNA in situ) PMID:8798150; 2 more
- Enpp2: (TS17, RNA in situ) PMID:17366625
- Tshz1: (TS19, RNA in situ) PMID:11668608; (TS17, RNA in situ) PMID:10704881; 4 more
- Edn3: (TS17, RNA in situ) PMID:9895385
- Hes6: (TS17, RNA in situ) PMID:11044617
- Lhx9 (LIM homeobox protein 9): (TS16, RNA in situ) PMID:9880598; (TS19, immunohistochemistry) PMID:26220830
- Nrp2: (TS17, RNA in situ) PMID:25710467; (TS19, RNA in situ) PMID:25710467
- Lin28a: (TS15, RNA in situ) PMID:18077221
- Runx2: (TS19, RNA in situ) PMID:11969258
- Tbx18: (TS17, RNA in situ) PMID:11118889; (TS14, RNA in situ) PMID:11118889; 1 more
- Fzd10: (TS19, RNA in situ) PMID:18364260
- Glis3: (TS16, RNA in situ) PMID:14500813
- Barx2: (TS19, RNA in situ) PMID:15800003; (TS17, RNA in situ) PMID:9122247
- Sall3: (TS16, RNA in situ) PMID:8798152
- Itgb1 (integrin beta 1 (fibronectin receptor beta)): (TS17, immunohistochemistry) PMID:10433923
- Gtf2ird1: (TS17, knock-in reporter) PMID:17239664
- Hoxb7: (TS16, RNA in situ) PMID:1983116; (TS15, RNA in situ) PMID:1983116
- Wnt5b: (TS19, RNA in situ) PMID:19185060; (TS19, RNA in situ) PMID:18364260; 2 more
- Bambi: (TS17, RNA in situ) PMID:11165491; (TS15, RNA in situ) PMID:11165491
- Tmem26: (TS19, RNA in situ) PMID:16169709; (TS19, RNA in situ) PMID:21980401; 1 more
- Igfbp3: (TS17, RNA in situ) PMID:9685224; (TS19, RNA in situ) PMID:9685224
- Hoxd4: (TS14, RNA in situ) PMID:2574828; (TS17, RNA in situ) PMID:2574828; 1 more
- Igfbp5: (TS19, RNA in situ) PMID:10926090
- Hoxd10: (TS17, RNA in situ) PMID:8099045; (TS17, RNA in situ) PMID:2574828; 2 more
- Alx1: (TS15, RNA in situ) PMID:11520673
- Hs6st2: (TS16, RNA in situ) PMID:15499561; (TS15, RNA in situ) PMID:15499561
- Zscan10: (TS17, RNA in situ) PMID:17628018; (TS19, RNA in situ) PMID:17628018
- Meis1: (TS17, RNA in situ) PMID:19247936; (TS17, RNA in situ) PMID:17481601; 3 more
- Selenon: (TS19, RNA in situ) PMID:19698141
- Cdx1: (TS15, immunohistochemistry) PMID:7900985; (TS15, RNA in situ) PMID:10938132
- Rarg: (TS15, RNA in situ) PMID:10842077; (TS17, RNA in situ) PMID:10842077
- Runx3: (TS19, RNA in situ) PMID:11969258
- Hoxa11: (TS17, RNA in situ) PMID:8099045; (TS18, RNA in situ) PMID:19247936; 3 more
- Hoxb6: (TS19, RNA in situ) PMID:8786996; (TS19, RNA in situ) PMID:8104549
- Cdh2: (TS15, RNA in situ) PMID:7750650
- Pknox2: (TS15, immunohistochemistry) PMID:12412021
- Igsf9: (TS17, RNA in situ) PMID:11991715
- Daam2: (TS17, RNA in situ) PMID:15533824; (TS15, RNA in situ) PMID:15533824
- Efna5: (TS17, RNA in situ) PMID:25710467; (TS19, RNA in situ) PMID:25710467
- Rdh10: (TS15, RNA in situ) PMID:17473173
- Dpp8 (dipeptidylpeptidase 8): (TS18, immunohistochemistry) PMID:28887018
- Six4 (sine oculis-related homeobox 4): (TS17, RNA in situ) PMID:22987640
- Hoxd11: (TS15, RNA in situ) PMID:2574828; (TS16, RNA in situ) PMID:2574828; 4 more
- Fscn1: (TS15, RNA in situ) PMID:15465486
- Gja1: (TS15, RNA in situ) PMID:9438343; (TS19, RNA in situ) PMID:9438343; 1 more
- Myh2: (TS19, immunohistochemistry) PMID:26207754; (TS18, immunohistochemistry) PMID:26207754
- Unc5c: (TS19, RNA in situ) PMID:12351186
- Hspg2: (TS16, immunohistochemistry) PMID:8951060
- Tax1bp1: (TS19, RNA in situ) PMID:15509224
- Six1: (TS18, knock-in reporter) PMID:15804569; (TS17, RNA in situ) PMID:22987640
- Dock9: (TS18, RNA in situ) PMID:22987639
- Rttn: (TS15, knock-in reporter) PMID:11900971
- Osr2: (TS16, RNA in situ) PMID:11520675; (TS17, RNA in situ) PMID:11520675; 1 more
- Pcdh19: (TS17, RNA in situ) PMID:16682261
- Pax3: (TS19, knock-in reporter) PMID:15132998; (TS19, RNA in situ) PMID:19877269; 24 more
- Fzd9: (TS19, RNA in situ) PMID:18364260
- Epha2: (TS18, RNA in situ) PMID:17576135; (TS17, immunohistochemistry) PMID:8183555
- Kmt2c: (TS15, RNA in situ) PMID:16459028
- Wnt9a: (TS19, RNA in situ) PMID:19185060
- Dlx5: (TS19, knock-in reporter) PMID:23382810; (TS17, knock-in reporter) PMID:23382810
- Cd44: (TS17, immunohistochemistry) PMID:7507029; (TS14, immunohistochemistry) PMID:8906423
- Mmp17 (matrix metallopeptidase 17): (TS17, knock-in reporter) PMID:28926609
- Cdkn1a: (TS16, RNA in situ) PMID:7863329
- Evx2 (even-skipped homeobox 2): (TS17, RNA in situ) PMID:7579515
- Cux2: (TS17, RNA in situ) PMID:12971989
- Hand2: (TS19, RNA in situ) PMID:19932774; (TS19, RNA in situ) PMID:19248778; 4 more
- Nbl1: (TS17, RNA in situ) PMID:10208746; (TS15, RNA in situ) PMID:10208746
- Tspan5: (TS16, RNA in situ) PMID:11472858
- Dusp9: (TS16, RNA in situ) PMID:11988087; (TS14, RNA in situ) PMID:11988087; 1 more
- Hand2os1: (TS19, RNA in situ) PMID:37551791
- Kdr: (TS15, RNA in situ) PMID:11287193
- Cited1 (Cbp/p300-interacting transactivator with Glu/Asp-rich carboxy-terminal domain 1): (TS15, RNA in situ) PMID:9533950; (TS17, RNA in situ) PMID:9533950
- Bmp2: (TS17, RNA in situ) PMID:9425131; (TS17, RNA in situ) PMID:17473173; 2 more
- Efna1 (ephrin A1): (TS19, RNA in situ) PMID:33297480
- Fzd8: (TS19, RNA in situ) PMID:18364260
- Fzd7: (TS19, RNA in situ) PMID:18364260
- Arid5b: (TS14, RNA in situ) PMID:11404092; (TS15, RNA in situ) PMID:11404092; 1 more
- Fgf10: (TS15, RNA in situ) PMID:12175489; (TS17, RNA in situ) PMID:11782400; 2 more
- Etv5: (TS19, RNA in situ) PMID:28169396
- Rspo1: (TS17, RNA in situ) PMID:17035101
- Fzd1: (TS19, RNA in situ) PMID:18364260
- Tshz2: (TS17, RNA in situ) PMID:10704881; (TS15, RNA in situ) PMID:10704881
- Slitrk6: (TS19, RNA in situ) PMID:14643680
- Unc5d: (TS19, RNA in situ) PMID:12351186
- Tmem119: (TS17, RNA in situ) PMID:20025746; (TS19, RNA in situ) PMID:20025746
- Rprm: (TS19, RNA in situ) PMID:34254395
- Gas1: (TS19, knock-in reporter) PMID:36265686
- Myog: (TS17, RNA in situ) PMID:8681797; (TS19, RNA in situ) PMID:12376544; 4 more
- Gli1: (TS16, RNA in situ) PMID:9152005; (TS15, RNA in situ) PMID:9152005; 6 more
- Fgf4 (fibroblast growth factor 4): (TS17, RNA in situ) PMID:7885472
- Hoxa13: (TS16, RNA in situ) PMID:33497014; (TS16, RNA in situ) PMID:19247936; 5 more
- Prdm1: (TS15, immunohistochemistry) PMID:12204275; (TS15, RNA in situ) PMID:18039967; 2 more
- Ebf3: (TS18, RNA in situ) PMID:15261831
- Bhlha9 (basic helix-loop-helix family, member a9): (TS19, RNA in situ) PMID:22147889; (TS17, RNA in situ) PMID:22147889
- Gli3: (TS19, RNA in situ) PMID:22234993; (TS19, RNA in situ) PMID:9073443; 7 more
- Stra6: (TS16, RNA in situ) PMID:8792610; (TS15, RNA in situ) PMID:8792610; 1 more
- Hoxd12: (TS16, RNA in situ) PMID:9409670; (TS18, RNA in situ) PMID:9409670; 4 more
- Etv4 (ets variant 4): (TS15, RNA in situ) PMID:11578874; (TS17, RNA in situ) PMID:23633963; 1 more
- Tbx15: (TS17, RNA in situ) PMID:15652702; (TS19, RNA in situ) PMID:15652702
- Fzd4: (TS19, RNA in situ) PMID:18364260
- Emx2: (TS17, RNA in situ) PMID:11254354; (TS18, RNA in situ) PMID:11254354
- Pax9: (TS19, RNA in situ) PMID:12413903
- Bmp4: (TS18, RNA in situ) PMID:23382810; (TS17, knock-in reporter) PMID:20336610; 10 more
- Mki67: (TS17, immunohistochemistry) PMID:18039967; (TS17, immunohistochemistry) PMID:22987640
- Mia3: (TS14, RNA in situ) PMID:15183315; (TS18, RNA in situ) PMID:15183315
- Hmgn1: (TS17, immunohistochemistry) PMID:16382150; (TS19, RNA in situ) PMID:16382150; 1 more
- Zic3: (TS19, RNA in situ) PMID:22234993; (TS17, RNA in situ) PMID:22234993
- Klf6: (TS17, RNA in situ) PMID:11472850
- Hoxd13: (TS16, RNA in situ) PMID:7579515; (TS16, RNA in situ) PMID:33497014; 7 more
- Pimreg: (TS19, RNA in situ) PMID:19383357
- Pdgfra: (TS17, immunohistochemistry) PMID:31076486; (TS17, RNA in situ) PMID:34254395; 1 more
- Lbx1: (TS17, immunohistochemistry) PMID:16166380; (TS15, knock-in reporter) PMID:10603359; 7 more
- Akr1a1: (TS19, RNA in situ) PMID:10842086
- Dusp6: (TS19, RNA in situ) PMID:12128234; (TS15, RNA in situ) PMID:11960712; 3 more
- Pax1 (paired box 1): (TS17, RNA in situ) PMID:7607069; (TS16, RNA in situ) PMID:7607069
- Igfbp4: (TS15, RNA in situ) PMID:9685224; (TS17, RNA in situ) PMID:9685224; 1 more
- Alx3: (TS15, RNA in situ) PMID:11641221; (TS15, RNA in situ) PMID:11520673; 1 more
- Myod1: (TS19, immunohistochemistry) PMID:15739233; (TS19, immunohistochemistry) PMID:16166380; 11 more
- Crabp2: (TS17, RNA in situ) PMID:1333403; (TS17, RNA in situ) PMID:8090764
- Dact3: (TS17, RNA in situ) PMID:16881060
- Rspo2: (TS17, RNA in situ) PMID:17035101
- Zfp704 (zinc finger protein 704): (TS17, knock-in reporter) PMID:17693064
- Dcc: (TS19, RNA in situ) PMID:12351186
- Matn4: (TS19, RNA in situ) PMID:21156168
- Ccn4: (TS19, RNA in situ) PMID:19185060
- Smad9 (SMAD family member 9): (TS19, immunohistochemistry) PMID:20962035
- Nfatc1: (TS19, RNA in situ) PMID:31591237
- Tbx2: (TS19, RNA in situ) PMID:18039967; (TS19, RNA in situ) PMID:8798150; 3 more
- Fgfr3: (TS19, RNA in situ) PMID:28169396
- Hoxd8: (TS15, RNA in situ) PMID:1982431
- Dnm3os: (TS17, RNA in situ) PMID:15885504
- Sim1: (TS16, RNA in situ) PMID:19123137
- Dach1: (TS16, immunohistochemistry) PMID:11543628; (TS19, RNA in situ) PMID:9651501; 2 more
- Plpp3 (phospholipid phosphatase 3): (TS18, immunohistochemistry) PMID:19123136; (TS18, knock-in reporter) PMID:19123136
- Id1: (TS16, RNA in situ) PMID:8405673
- Grem1: (TS15, RNA in situ) PMID:10208746; (TS15, RNA in situ) PMID:22888807; 8 more
- Osr1: (TS17, RNA in situ) PMID:10473132; (TS19, RNA in situ) PMID:16554187
- Gadd45a: (TS17, RNA in situ) PMID:21843656
- Cxcl12: (TS17, RNA in situ) PMID:21038449; (TS17, RNA in situ) PMID:22987640; 1 more
- Wnt16: (TS19, RNA in situ) PMID:18364260
- Adamts9: (TS19, RNA in situ) PMID:15939373
- Sim2: (TS17, RNA in situ) PMID:8812055; (TS17, RNA in situ) PMID:19123137; 3 more
- Spry4: (TS18, knock-in reporter) PMID:29964027; (TS17, RNA in situ) PMID:23633963
- Dkk1: (TS15, RNA in situ) PMID:19185060; (TS15, RNA in situ) PMID:10495270; 5 more
- Yaf2: (TS16, RNA in situ) PMID:14557078
- Cyp26b1: (TS18, RNA in situ) PMID:11520679; (TS15, RNA in situ) PMID:11520679
- Msx1: (TS17, RNA in situ) PMID:12736212; (TS17, RNA in situ) PMID:21384471; 12 more
- Dact1: (TS17, RNA in situ) PMID:16881060
- Mecom: (TS19, RNA in situ) PMID:34995520; (TS15, RNA in situ) PMID:1893871
- Por: (TS17, RNA in situ) PMID:10633870
- Cdon: (TS19, RNA in situ) PMID:16169709; (TS19, knock-in reporter) PMID:36265686
- Bmp7: (TS19, RNA in situ) PMID:8792608; (TS17, RNA in situ) PMID:7560881; 2 more
- Slit3: (TS17, RNA in situ) PMID:10349621
- Bmper: (TS17, RNA in situ) PMID:14516682
- Cxcr4: (TS18, immunohistochemistry) PMID:16166380; (TS19, immunohistochemistry) PMID:16166380; 2 more
- Dbx2: (TS19, RNA in situ) PMID:33497014; (TS16, RNA in situ) PMID:33497014
- Efna3: (TS17, RNA in situ) PMID:16466970
- Tgfb2: (TS15, RNA in situ) PMID:7687212
- Mycn (Mycn proto-oncogene, bHLH transcription factor): (TS15, RNA in situ); (TS15, immunohistochemistry)
- Alx4: (TS16, RNA in situ) PMID:9426253; (TS16, RNA in situ) PMID:11641221; 11 more
- Shox2: (TS19, RNA in situ) PMID:21156168; (TS19, RNA in situ) PMID:20510229; 7 more
- Irx3: (TS19, RNA in situ) PMID:11520674
- Smad5: (TS19, immunohistochemistry) PMID:20962035
- Myf5: (TS17, knock-in reporter) PMID:12798290; (TS16, immunohistochemistry) PMID:22987640; 10 more
- Mapk1: (TS15, immunohistochemistry) PMID:12925581; (TS17, immunohistochemistry) PMID:12736212; 1 more

Further genes annotated to more specific terms (16):
- Ctnnb1 (catenin beta 1)
- Des (desmin)
- Dkk3 (dickkopf WNT signaling pathway inhibitor 3)
- Foxk1 (forkhead box K1)
- Hoxa5 (homeobox A5)
- Id2 (inhibitor of DNA binding 2)
- Ihh (Indian hedgehog)
- Irx1 (Iroquois homeobox 1)
- Irx2 (Iroquois homeobox 2)
- Ltbp1 (latent transforming growth factor beta binding protein 1)
- Mid1ip1 (Mid1 interacting protein 1 (gastrulation specific G12-like (zebrafish)))
- Nes (nestin)
- Papss2 (3'-phosphoadenosine 5'-phosphosulfate synthase 2)
- Sall1 (spalt like transcription factor 1)
- Slit2 (slit guidance ligand 2)
- Sulf1 (sulfatase 1)

Identifier: EMAPA:16408
Parent terms: is a limb mesenchyme; part of forelimb bud
Child terms with annotated genes: future arm mesenchyme (35); handplate mesenchyme (57)
